# NB14

Organism: Homo sapiens
Source: Harmonizome dataset COSMIC Cell Line Gene Mutation Profiles
Set type: cell line
Association: gene-cell line associations by mutation of gene in cell line
Measurement: gene mutation by data aggregation

Human neuroblastoma tumor cell line. (BRENDA Tissue and Enzyme Source Ontology, BTO_0005073)

Genes (514):
SPATA31D1, LPIN3, MSRA, TCF7L2, ITGAM, DDX18, MUC21, STYXL2, POM121C, GNG12, CLMN, WDR87, MRPL54, PCDHA10, PAMR1, MYO5B, ZNF681, PLCE1, PHYHIPL, PLCZ1, CYFIP2, N4BP3, ANKRD29, ZNF805, SMARCA4,
MGA, CACNA1C, TSC2, PPP1R18, AKAP13, RARRES1, BRCA1, SOX6, MRTFA, R3HDM1, BPGM, TLL2, CTRB1, GPRASP1, MSR1, EML2, USH2A, ATP1A3, FRG2C, ZRANB3, DISP1, SYCP2, PELI1, CKAP2L, ARMC3,
NEDD9, COL15A1, RUSC2, ISL2, AXDND1, TMPRSS15, ZFYVE26, HYDIN, KIF19, RAPGEF2, ITIH3, POLR2A, NLRP14, CARF, PIKFYVE, TRPM4, EFEMP1, RRP9, NR4A2, MYO7B, MYBBP1A, DNAH5, ADAMTSL1, FHIP2B, USP4,
HPSE2, ZSCAN5B, DAPK2, SKAP1, BIN2, LAS1L, MCMDC2, LRRTM1, UBE2O, HOXA4, MAGEB17, APBB1IP, ZNF248, IRAK2, ZNF536, EPPK1, SYCP2L, CHRNA7, MXRA5, AKAP1, EPB41L4A, ACVR2B, GCA, NFATC2, ADGRF3,
KCNK5, TXLNA, RIMBP3B, TINAG, GPR179, CARD10, UBR4, PRDM8, DHRS2, PDCD11, FAM114A2, HAPLN1, SCUBE1, SLC9C1, WFDC1, ANAPC2, OTUD4, LOC390956, KRT14, EDEM1, SNED1, MUC16, DOK2, ARHGAP12, FKBP10,
ZNF729, PSME4, MYH14, PLCG1, TLR7, EIF3J, TMC2, TM9SF4, TMEM132C, POLE2, CPSF1, FAT2, NIPA1, DDX4, NAP1L3, DHX40, DISP3, ANKRD26, CA14, DYNC1LI2, GPR151, AXIN2, DDX60L, PCDHA3, PPP1R12B,
MIPOL1, KRTAP29-1, PRRC2C, LILRA3, SRC, ACSL6, DNAH9, CAPRIN2, GCNT3, F2RL1, TECTA, FBXO41, COPA, ESX1, SIPA1L2, GGN, DIXDC1, RNF180, TNFRSF13B, PCDHB8, HSPA5, MYO10, LRP5, VGLL4, MPPE1,
ARMCX4, RIPOR1, CDC42EP4, ASIC3, LAMA3, HSPA12B, COQ2, MAN1B1, DCX, EPHB1, INTS9, KNG1, TRIOBP, PRELP, PPFIA2, NEO1, SOBP, ALG10B, FER1L6, ZNF804A, KIAA0319, HIP1R, ALDH1A2, KCNA7, XIRP1,
TRIM48, AKNA, PLXDC1, MAF1, NFASC, PRPF40B, ZNF106, CDS1, GUCY2D, INF2, AGGF1, MCM5, TMCC2, TENT4A, MUC5AC, BEX4, PARP12, DNMT3B, TAB1, SEZ6L, COL4A5, ZNF77, WASHC5, LRRN1, ABCF3,
MTM1, ANKRD24, KHDC1L, MMP19, ASTN2, TRIM56, NAP1L4, CALHM5, DNAH17, SEZ6L2, MKI67, NAA30, VPS54, DEFB131A, RIPPLY3, RGS22, PFN4, CERCAM, IL2RB, HADHA, PMEL, SLCO2A1, SPATA31D4, SRMS, MUC2,
ACSF3, EIF5B, SDK1, PHETA1, VGF, RUBCN, FAN1, TMC5, PCDHGA4, OR56B4, LHX9, IL1RAP, NPHP1, PRSS53, MAEL, VPS25, ADGRE3, FHL3, RCVRN, RPAP1, NEMF, SLC22A23, SERHL2, ZNF875, OSBP2,
MSH4, OGDH, PIEZO1, PPP1R15B, CDK13, ANKDD1A, SLC4A1AP, RBAK, POU6F2, DENND1B, DOCK1, SPARCL1, UBR2, OR4E2, RPS3, ZNF12, PMEPA1, CSF1R, CCDC57, ICOS, ITGAX, RB1, DSG2, CELA2A, GMCL1,
RASA2, CFHR1, MAP6, ZNF586, NIN, DSC2, LILRA4, ADGRB3, MYO1G, FCRL3, ISLR2, KIAA1671, KLHDC2, ADGRF4, BRD3, FAM47B, ZNF93, DCLRE1A, KLHDC7A, ASB6, GUCY2C, SEZ6, EBF3, CPAMD8, CAST,
KIF11, GNL1, MKNK2, DST, IGDCC4, SREBF2, BACH2, DPP10, HTR3E, SATB2, MUCL3, TRIM42, PTPRZ1, CARMIL1, COLEC10, GOSR1, OR2B2, YIPF7, OR56B1, FGF5, CT47B1, ITGAV, JAKMIP1, CCNB3, VPS13B,
KRTAP4-6, KLK11, ATXN7, ZWILCH, FASLG, ZNF473, EPHA10, ESCO1, ZNF229, LRP10, DAB2IP, VWCE, C7, FLG2, ACSL3, LAMA1, RRAGD, EFL1, TGIF2LX, DOCK5, RARB, ITGA7, SORBS1, MR1, CCZ1,
ARFGAP3, ARAP2, COL6A1, IFIT2, HOPX, DNAH11, ELP1, PNKD, ROS1, KIF21B, PCDHA7, DMRT3, CILP2, BIRC6, PILRA, NECAB2, NLGN1, CLCNKB, PAX6, COL12A1, ZMIZ1, MED12, NEXMIF, POLH, UGT2A3,
TSR2, NBPF14, PGC, F10, HDC, OR5M8, ZNF764, ATM, TP53, C2CD3, TRAPPC10, SP100, ASB10, ZNF514, AP1B1, DACT2, PLPP4, GOLGA2, MRI1, CADPS2, PCDH19, PAK5, TRIM51, KIAA0753, SGK1,
PIK3C3, TJP3, HCAR3, KRT31, BACH1, CAND2, ZCCHC2, COBL, NOTCH3, ANKRD17, NUP153, OPHN1, CEP83, UNK, SNX4, CLIC5, CDH23, PTPRJ, VIL1, GAS6, LRRCC1, OSBP, MTPAP, ITIH2, GIPC2,
SLC4A1, CRISPLD2, DCAF1, LARS2, NONO, CUL3, PYCR1, DCAF6, ITPR1, CDC42EP1, KANK2, EPN1, ALK, ZNF644, PDE9A, KRT86, TBCD, CCDC22, STK26, ANKRD30B, TAS2R30, ADAM23, HLA-C, FLG, SETD2,
PSAT1, BEST2, KCNK18, TMPRSS11B, ABCA5, OR2AT4, SLA2, ADAM33, TGM4, DMD, MUC5B, CYP20A1, KRTAP10-6, OR10H5, SFSWAP, SCNN1A, UGT2B10, KIF23, TNXB, ANKS1A, EPHA6, GPR78, GGA1, ADAMTSL2, CMYA5,
MIF4GD, TEC, MUCL1, ZSCAN31, WDR73, MYO15A, PPARG, PPP1R1A, EMP1, KRTAP1-3, LILRB1, PIWIL4, PLEKHG6, ZNF44
